# panniculitis

Organism: Homo sapiens
Source: Rat Genome Database disease ontology annotations
Evidence codes: IAGP association of genotype and phenotype

A skin disease that is characterized by inflammation of subcutaneous adipose tissue.

Genes annotated directly (2):
- DOCK11 (dedicator of cytokinesis 11): IAGP from ClinVar
- IKBKG (inhibitor of nuclear factor kappa B kinase regulatory subunit gamma): IAGP from ClinVar PMID:25741868

Further genes annotated to more specific terms (12):
- GSTM1 (glutathione S-transferase mu 1)
- OTULIN (OTU deubiquitinase with linear linkage specificity)
- SERPINA1 (serpin family A member 1)
- C3 (complement C3)
- TNF (tumor necrosis factor)
- TNFRSF13B (TNF receptor superfamily member 13B)
- CFB (complement factor B)
- VDR (vitamin D receptor)
- LTA (lymphotoxin alpha)
- HLA-B (major histocompatibility complex, class I, B)
- PSMB8 (proteasome 20S subunit beta 8)
- HAVCR2 (hepatitis A virus cellular receptor 2)

Identifier: DOID:1526
Synonyms: Cold Panniculitides; cold panniculitis; panniculitides; subacute nodular migratory panniculitis
Parent terms: is a dermatomyositis; is a fibromyalgia
Child terms with annotated genes: autoinflammation, panniculitis, and dermatosis syndrome (1); subcutaneous panniculitis-like T-cell lymphoma (1); erythema nodosum (9); nodular nonsuppurative panniculitis (1)
